GO term: D-amino acid catabolic process
Species: Homo sapiens
Database: Gene Ontology annotations
Description: The chemical reactions and pathways resulting in the breakdown of D-amino acids, the D-enantiomers of amino acids.
Identifier: GO:0019478
Synonyms: D-amino acid breakdown; D-amino acid catabolism; D-amino acid degradation
Parent terms: is a amino acid catabolic process; is a non-proteinogenic amino acid catabolic process
Child terms with annotated genes: D-serine catabolic process (1); D-alanine catabolic process (1)
Aspect: biological process
Evidence codes: IBA biological aspect of ancestor; IDA direct assay; IEA electronic annotation

Genes annotated directly (2):
- DAO (D-amino acid oxidase): involved in, IDA PMID:29274788; IEA
- DDO (D-aspartate oxidase): involved in, IDA PMID:20603179; IDA PMID:25747990; IDA PMID:28629864; IDA PMID:33650155; 2 more
